Organism: Homo sapiens
Source: miEAA, miRWalk GO mature

microRNAs (33):
hsa-miR-30b-5p, hsa-miR-215-5p, hsa-let-7b-5p, hsa-miR-324-3p, hsa-miR-373-3p, hsa-miR-98-5p, hsa-miR-129-5p, hsa-miR-339-5p, hsa-miR-92a-3p, hsa-miR-148b-3p, hsa-miR-34a-5p, hsa-miR-129-2-3p, hsa-miR-16-5p, hsa-miR-10a-5p, hsa-miR-192-5p, hsa-miR-128-3p, hsa-miR-193b-3p, hsa-miR-30c-5p, hsa-miR-335-5p, hsa-miR-204-5p, hsa-miR-340-5p, hsa-miR-1-3p, hsa-miR-19b-1-5p, hsa-miR-191-5p, hsa-miR-21-5p,
hsa-miR-26b-5p, hsa-miR-210-3p, hsa-let-7a-5p, hsa-miR-1226-5p, hsa-miR-103a-3p, hsa-miR-138-5p, hsa-miR-17-5p, hsa-miR-151a-5p

microRNA set: GO0001841 neural tube formation
